Set: pnkp
Organism: Homo sapiens
Source: Harmonizome dataset GeneRIF Biological Term Annotations
Set type: biological term
Association: gene-biological term associations from literature-supported statements describing functions of genes
Measurement: association by literature curation
polynucleotide kinase 3'-phosphatase. This locus represents a gene involved in DNA repair. In response to ionizing radiation or oxidative damage, the protein encoded by this locus catalyzes 5' phosphorylation and 3' dephosphorylation of nucleic acids. Mutations at this locus have been associated with microcephaly, seizures, and developmental delay.[provided by RefSeq, Sep 2010] (NCBI Entrez Gene Database, 11284)

Genes (5):
XRCC1, XRCC4, PNKP, NEIL2, PTEN
